Gene set: SK-N-SH
Species: Homo sapiens
Database: Enrichr library DepMap WG CRISPR Screens Sanger CellLines 2019
Set type: genes whose CRISPR knockout reduces the fitness of a cancer cell line
Resource: https://depmap.org/

Genes (182):
ZNF285 IMMT POGLUT2 ZCRB1 CDIPT SLC25A5 FTSJ3 KRTAP9-2 NOP9 CNTNAP3B BTF3L4 CDIN1 MMGT1 POLR1E GABPB1 CSTF1 MTRF1L IGF1R FTHL17 C1D DAXX BAZ1B IRS2 NSMCE2 KNTC1
NSMCE3 TEDC1 NDOR1 PIK3R4 WDR74 CFL1 TUBE1 NSMCE4A CRIPTO OCM2 CENPT ALG8 KTI12 INTS5 AP3S1 PINX1 C19orf53 TPI1 SSX1 USP7 UBE2S SAR1A MSTO1 REV3L BAZ2B
LIMS4 NDUFAB1 ANLN MRPL37 DHPS IL4I1 DEFB103B WDR46 FNTB ELP2 ELOVL4 ANKRD36 WDR55 HSPD1 BRD1 ATP6V0E1 PRORP ELP5 ARFRP1 THG1L IFNA1 SLC35A1 ZNF593 PGK1 TIMCC
NOP53 XRN1 MKRN1 FAM86C1P HSCB MIS18A AADACL2 XRCC3 GPHRA PFDN1 ATP5MC2 BAK1 DAZL ISL1 SLC25A38 TSEN34 BTK RWDD4 EIF4H VCX2 PRCC MDM4 ADAT3 DOLK TIMM22
OIP5 ATP5PF NR2C2AP GTF3C5 PFDN5 EIF3K POTEG NDE1 AKTIP ZNF141 TNPO1 BUD13 GNB1L RTCB KRT81 TLK2 ORM1 PDCL2 NDUFAF2 GFER RTRAF RMI1 ACTR1A CHCHD3 MRM2
ABRAXAS1 SUZ12 TAF2 PUM3 PTMS SAFB EXOC2 DOHH TSEN2 XPOT DNLZ YPEL5 ARHGEF35 METTL15 ALG13 MAEA VHL PSMG1 MIS18BP1 ACIN1 MRPL10 NHLRC2 PA2G4 ELP6 DPCD
PIK3C3 SEPSECS MAD1L1 USP36 RAD51D EPCAM CRBN NAA25 GTF2H2 TXNRD1 TEDC2 SPIN2B VMA12 HEATR3 PSTK LMNB1 PSG3 DHX33 GPX4 CENPQ SCGB1C1 ZNF574 CPAMD8 SINHCAF CKS2
CTAG1B PPIL1 MRPL27 LYRM7 VRK1 CMTR1 HMGN1
